microRNA: rno-miR-133b-3p
Species: Rattus norvegicus
Database: miRDB v6.0
Method: targets predicted by MirTarget, scored from 50 to 100; a score above 80 is most likely real

Predicted targets, score 80 to 90 (74):
- Actr1a (actin related protein 1A)
- Aftph (aftiphilin)
- Agt (angiotensinogen)
- Arhgap12 (Rho GTPase activating protein 12)
- B3galt2 (Beta-1,3-galactosyltransferase 2)
- B9d1 (B9 domain containing 1)
- Bcorl1 (BCL6 co-repressor-like 1)
- Bicc1 (BicC family RNA binding protein 1)
- Bnip3l (BCL2 interacting protein 3 like)
- Cap1 (cyclase associated actin cytoskeleton regulatory protein 1)
- Capn15 (calpain 15)
- Cbll1 (Cbl proto-oncogene like 1)
- Celf4 (CUGBP, Elav-like family member 4)
- Ckap4 (cytoskeleton-associated protein 4)
- Cmpk1 (cytidine/uridine monophosphate kinase 1)
- Csnk1g3 (casein kinase 1, gamma 3)
- Ctbp2 (C-terminal binding protein 2)
- Dhx32 (DEAH-box helicase 32 (putative))
- Dlx3 (distal-less homeobox 3)
- Eef1a1 (eukaryotic translation elongation factor 1 alpha 1)
- Efna4 (ephrin A4)
- Eif4a1 (eukaryotic translation initiation factor 4A1)
- Emp2 (epithelial membrane protein 2)
- Fgf1 (fibroblast growth factor 1)
- Foxc2 (forkhead box C2)
- Foxp4 (forkhead box P4)
- Galnt14 (polypeptide N-acetylgalactosaminyltransferase 14)
- Glra2 (glycine receptor, alpha 2)
- Hs2st1 (heparan sulfate 2-O-sulfotransferase 1)
- Ifi44 (interferon-induced protein 44)
- Ifit2 (interferon-induced protein with tetratricopeptide repeats 2)
- Kcna6 (potassium voltage-gated channel subfamily A member 6)
- Kcnd3 (potassium voltage-gated channel subfamily D member 3)
- Lhx5 (LIM homeobox 5)
- Map3k3 (mitogen activated protein kinase kinase kinase 3)
- Map4 (microtubule-associated protein 4)
- Mmgt1 (membrane magnesium transporter 1)
- Mtmr4 (myotubularin related protein 4)
- Myh9 (myosin, heavy chain 9)
- Myrf (myelin regulatory factor)
- Ncald (neurocalcin delta)
- Ncam2 (neural cell adhesion molecule 2)
- Nell2 (neural EGFL like 2)
- Nup153 (nucleoporin 153)
- Pgm2 (phosphoglucomutase 2)
- Pik3c2a (phosphatidylinositol-4-phosphate 3-kinase, catalytic subunit type 2 alpha)
- Pitpnm2 (phosphatidylinositol transfer protein, membrane-associated 2)
- Ppp2ca (protein phosphatase 2 catalytic subunit alpha)
- Praf2 (PRA1 domain family, member 2)
- Prrt2 (proline-rich transmembrane protein 2)
- Rab7b (Rab7b, member RAS oncogene family)
- Raph1 (Ras association (RalGDS/AF-6) and pleckstrin homology domains 1)
- Rb1cc1 (RB1-inducible coiled-coil 1)
- Sacm1l (SAC1 like phosphatidylinositide phosphatase)
- Safb2 (scaffold attachment factor B2)
- Sec61a1 (SEC61 translocon subunit alpha 1)
- Sgk1 (serum/glucocorticoid regulated kinase 1)
- Sh3tc1 (SH3 domain and tetratricopeptide repeats 1)
- Slc30a7 (solute carrier family 30 member 7)
- Sqor (sulfide quinone oxidoreductase)
- Srxn1 (sulfiredoxin 1)
- Stxbp6 (syntaxin binding protein 6)
- Syt2 (synaptotagmin 2)
- Tent4b (terminal nucleotidyltransferase 4B)
- Tent5a (terminal nucleotidyltransferase 5A)
- Tfg (trafficking from ER to golgi regulator)
- Timeless (timeless circadian regulator)
- Tjp2 (tight junction protein 2)
- Tmem128 (transmembrane protein 128)
- Ttll9 (tubulin tyrosine ligase like 9)
- Ttpal (alpha tocopherol transfer protein like)
- Ube2q1 (ubiquitin conjugating enzyme E2 Q1)
- Usp32 (ubiquitin specific peptidase 32)
- Zhx3 (zinc fingers and homeoboxes 3)

Predicted targets, score 90 to 100 (39):
Slc6a1 Uba2 Maml1 Ptprz1 Ankrd12 Ptbp1 Elfn1 Ptpro Ppp2cb Dync1li2 Tfap2d Nup160 Lancl2 Fam117b Actn4 Grid2 Timm17a Vps54 Lhfpl6 Tagln2 Smarcd1 Gabarapl1 Msn Zbtb35 Ankrd44
Pfn2 Cacna1b Virma Gpm6a Sgms2 Adcyap1 Clta Slc50a1 P2rx4 Plpp2 Enc1 Hsd17b11 Lasp1 Sec61b
